alcoholic psychosis
Xenopus laevis, Alliance of Genome Resources disease annotations

An alcohol-induced mental disorder involving prominent hallucinations and delusions occurring during or shortly after acute alcohol intoxication or withdrawal.

Identifier: DOID:252
Synonyms: alcoholic psychoses
Parent terms: is a alcohol-induced mental disorder
Evidence codes: IEA electronic annotation

Associated genes (2):
- htr2a.S (5-hydroxytryptamine (serotonin) receptor 2A, G protein-coupled S homeolog): implicated via orthology, IEA based on HTR2A (Hsa)
- htr2a.L (5-hydroxytryptamine (serotonin) receptor 2A, G protein-coupled L homeolog): implicated via orthology, IEA based on HTR2A (Hsa)
